Disease: nuclear type mitochondrial complex I deficiency 17
Species: Mus musculus
Database: Alliance of Genome Resources disease annotations
Description: A nuclear type mitochondrial complex I deficiency that has material basis in homozygous or compound heterozygous mutation in the NDUFAF6 gene on chromosome 8q22.1.
Identifier: DOID:0112078
Synonyms: MC1DN17
Parent terms: is a autosomal recessive disease; is a nuclear type mitochondrial complex I deficiency
Evidence codes: IEA electronic annotation

Associated genes (1):
- Ndufaf6 (NADH:ubiquinone oxidoreductase complex assembly factor 6): implicated via orthology, IEA based on NDUFAF6 (Hsa), sicily (Dme)
